Organism: Mus musculus
Source: miEAA, GO Annotations indirect mature

microRNAs (6):
- mmu-miR-29b-1-5p
- mmu-miR-9-5p
- mmu-miR-340-5p
- mmu-miR-3963
- mmu-miR-1264-3p
- mmu-miR-687

microRNA set: GLI-SUFU complex (GO:1990788)
